Organism: Homo sapiens
Source: miEAA, GO Annotations indirect mature

microRNAs (1):
hsa-miR-155-5p

microRNA set: secretory dimeric IgA immunoglobulin complex (GO:0071752)
